Relations of Homo sapiens RTN1 in MSigDB transcription factor motif sets, through Pathway Commons

RTN1 has its expression controlled by FOXA1; FOXO4; HSF1; JUN; LEF1; MECOM; PAX2; POU3F1; SP1; TCF3; TFCP2; ZEB1.